# telomere maintenance in response to DNA damage

Organism: Canis lupus familiaris
Source: Gene Ontology annotations
Aspect: biological process
Evidence codes: IBA biological aspect of ancestor; IEA electronic annotation

Any process that occur in response to the presence of critically short or damaged telomeres.

Genes annotated directly (2):
- CDK2 (cyclin dependent kinase 2): involved in, IBA; IEA
- RIF1 (replication timing regulatory factor 1): involved in, IEA

Further genes annotated to more specific terms (4):
- ACD (ACD shelterin complex subunit and telomerase recruitment factor)
- DCLRE1B (DNA cross-link repair 1B)
- TERF2 (telomeric repeat binding factor 2)
- TERF2IP (TERF2 interacting protein)

Identifier: GO:0043247
Synonyms: DNA damage response, telomere maintenance
Parent terms: is a telomere maintenance; is a DNA damage response
Child terms with annotated genes: protection from non-homologous end joining at telomere (4)
